Disease: Kashin-Beck Disease
Species: Homo sapiens
Database: Rat Genome Database disease ontology annotations
Description: Disabling osteochondrodysplasia with OSTEOSCLEROSIS, cone-shaped METAPHYSIS, and shortening of the DIAPHYSIS. It is endemic in parts of Siberia and northern China. Mineral deficiencies (e.g., selenium, iodine), fungal cereal contamination, and water contamination may be contributing factors in its etiology.
Identifier: DOID:9004038
Parent terms: is a osteochondrodysplasia
Evidence codes: IEP expression pattern

Genes annotated directly (3):
- BAX (BCL2 associated X, apoptosis regulator): IEP PMID:16511931
- BCL2 (BCL2 apoptosis regulator): IEP PMID:16511931
- FAS (Fas cell surface death receptor): IEP PMID:16511931
